histone H3K9me2 methyltransferase activity
Sus scrofa, Gene Ontology annotations

Catalysis of the reaction: N6,N6-dimethyl-L-lysyl9-[histone H3] + S-adenosyl-L-methionine = H+ + N6,N6,N6-trimethyl-L-lysyl9-[histone H3] + S-adenosyl-L-homocysteine. This reaction is the addition of a single methyl group to the dimethylated lysine residue at position 9 of histone H3, producing histone H3K9me3.

Identifier: GO:0140947
Synonyms: histone dimethyl-lysine(H3K9) N-methyltransferase activity (H3-K9 specific); histone H3K9me2 methylase activity
Parent terms: is a histone H3K9 methyltransferase activity
Aspect: molecular function
Evidence codes: IEA electronic annotation

Genes annotated directly (3):
- SETDB1 (SET domain bifurcated histone lysine methyltransferase 1): enables, IEA
- SUV39H2 (SUV39H2 histone lysine methyltransferase): enables, IEA
- SETDB2 (SET domain bifurcated histone lysine methyltransferase 2): enables, IEA
